AURKA (aurora kinase A)
Homo sapiens, KEA3, STRING.bind library

Content: physical partners from STRING

Interacting proteins (262):
A1BG-AS1, ACTR1A, AJUBA, AKAP9, ALDH1A1, ALMS1, ANAPC1, ANAPC10, ANAPC11, ANAPC15, ANAPC16, ANAPC2, ANAPC4, ANAPC5, ANAPC7, ARHGEF7, AURKB, AURKC, BIRC2, BIRC3, BIRC5, BIRC6, BIRC7, BIRC8, BORA,
BRCA1, BUB1, BUB1B, BUB3, CALU, CCNB1, CCP110, CDC14A, CDC14B, CDC16, CDC20, CDC20B, CDC23, CDC26, CDC27, CDCA5, CDCA8, CDK1, CDK14, CDK15, CDK16, CDK17, CDK18, CDK2, CDK3,
CDK4, CDK5RAP2, CDK6, CDKN3, CENPE, CENPF, CENPH, CENPI, CENPK, CENPN, CENPP, CENPT, CENPU, CEP131, CEP135, CEP152, CEP164, CEP192, CEP250, CEP290, CEP41, CEP43, CEP57, CEP63, CEP70,
CEP72, CEP76, CEP78, CEP97, CETN1, CETN2, CKAP5, CLASP1, CLIP4, CNTRL, CPAP, CPEB1, CSNK1D, CSNK1E, CUL1, DCAF10, DCTN1, DCTN2, DCTN3, DIAPH3, DMP1, DNAAF1, DNAAF11, DNAL1, DRC3,
DUSP23, DYNC1H1, DYNC1I2, DYNLL1, FADD, FANCA, FBXL7, FZR1, GADD45A, GIT1, HAUS1, HAUS2, HAUS3, HAUS4, HAUS5, HAUS6, HAUS7, HAUS8, HMMR, HSP90AA1, HSP90AB1, IBSP, IFT25, INCENP, INPP5E,
INPPL1, KIF11, KIF17, KIF18A, KIF18B, KIF19, KIF22, KIF24, KIF25, KIF2A, KIF2B, KIF2C, KIF6, KIFC1, KIFC2, KIFC3, KNTC1, LEO1, LRGUK, LRRC23, LRRC43, LRRC46, LRRC49, LRRC56, LRRC61,
LRRC9, LRRCC1, LRRIQ1, LRRIQ3, MAD1L1, MAD2L1, MAPRE1, MAPRE2, MAPRE3, MIS12, MUCL3, MYCN, NAIP, NCAPD2, NDC80, NDE1, NDEL1, NEDD1, NEDD9, NEK2, NF1, NFKB1, NINL, NOC2L, NUDC,
NUF2, OAZ1, ODF2, OFD1, PAFAH1B1, PAK1, PCM1, PCNT, PDE4DIP, PHLDA1, PHLDA2, PLK1, PLK2, PLK3, PLK4, PLK5, POU5F1, PPP1CA, PPP1CB, PPP1CC, PPP1R7, PPP2CA, PPP2CB, PPP2R1A, PPP2R5A,
PPP2R5D, PPP4R1, PRKACA, PRKAR2B, PTPDC1, PTTG1, PUM2, RAD21, RAD21L1, RALA, RASA1, RBBP4, RBBP7, RBX1, REC8, RP1, RPS27A, S100A9, SDCCAG8, SFI1, SGO1, SGO2, SKA1, SKP1, SMAD4,
SMC2, SMC3, SMC4, SPAG5, SPC24, SPC25, SPDL1, SSNA1, STMN1, SUMO1, TACC1, TACC3, TDRD7, TEN1-CDK3, TP53, TPX2, TTK, TUBA1A, TUBA4A, TUBB, TUBB4A, TUBB4B, TUBG1, TUBG2, UBA52,
UBB, UBC, UBE2C, UBE2D1, UBE2E1, VRK1, WDR59, WDR73, XIAP, YWHAE, YWHAG, ZWILCH
